Organism: Homo sapiens
Source: Harmonizome dataset CTD Gene-Chemical Interactions
Set type: chemical
Association: gene-chemical associations by manual literature curation
Measurement: association by literature curation

Genes (5):
- ABCA1 (ATP binding cassette subfamily A member 1)
- APOA1 (apolipoprotein A1)
- CALM1 (calmodulin 1)
- IL6 (interleukin 6)
- NOS1 (nitric oxide synthase 1)

Gene list: mastoparan
A member of the class of mastopyrans that is a 14-amino acid polypeptide comprising isoleucyl, asparaginyl, leucyl, lysyl, alanyl, leucyl, alanyl, alanyl, leucyl, alanyl, lysyl, lysyl, isoleucyl, and leucinamide residues coupled in sequence. It is the major active component of the venom of the vespid wasp, Vespula lewisii and causes degranulation of mast cells. (Chemical Entities of Biological Interest Ontology, CHEBI_78496)
Link: http://ctdbase.org/detail.go?type=chem&acc=C037500
